Organism: Homo sapiens
Source: DisGeNET, curated associations
Class: Neoplastic Process

Associated genes (55):
- TP53 (tumor protein p53): score 0.80; CGI, CTD, ORPHANET; 6 papers
- ATM (ATM serine/threonine kinase): score 0.70; CTD, ORPHANET, UNIPROT; 2 papers
- PLCG2 (phospholipase C gamma 2): score 0.70; CGI, CTD; 1 papers
- POT1 (protection of telomeres 1): score 0.64; CGI, ORPHANET; 1 papers
- IGHV3-21 (immunoglobulin heavy variable 3-21): score 0.60; CTD, ORPHANET; 5 papers
- P2RX7 (purinergic receptor P2X 7): score 0.59; CTD, ORPHANET; 2 papers
- BCL2 (BCL2 apoptosis regulator): score 0.50; CTD; 2 papers
- IRF4 (interferon regulatory factor 4): score 0.50; CTD; 1 papers
- SF3B1 (splicing factor 3b subunit 1): score 0.50; CTD; 1 papers
- LEF1 (lymphoid enhancer binding factor 1): score 0.50; CTD; 1 papers
- BRAF (B-Raf proto-oncogene, serine/threonine kinase): score 0.47; CGI; 0 papers
- XPO1 (exportin 1): score 0.44; CGI; 0 papers
- SP140 (SP140 nuclear body protein): score 0.43; CTD; 1 papers
- BMF (Bcl2 modifying factor): score 0.42; CTD; 1 papers
- FARP2 (FERM, ARH/RhoGEF and pleckstrin domain protein 2): score 0.41; CTD; 1 papers
- PRKD2 (protein kinase D2): score 0.41; CTD; 1 papers
- ACOXL (acyl-CoA oxidase like): score 0.41; CTD; 1 papers
- BIRC3 (baculoviral IAP repeat containing 3): score 0.40; CGI; 0 papers
- CCND1 (cyclin D1): score 0.40; ORPHANET; 0 papers
- BCL6 (BCL6 transcription repressor): score 0.40; CGI; 0 papers
- BTK (Bruton tyrosine kinase): score 0.40; CGI; 0 papers
- CD5 (CD5 molecule): score 0.40; CTD; 1 papers
- IL6 (interleukin 6): score 0.40; CTD; 1 papers
- ITGA4 (integrin subunit alpha 4): score 0.40; CTD; 1 papers
- MYC (MYC proto-oncogene, bHLH transcription factor): score 0.40; CGI; 0 papers
- PIK3CA (phosphatidylinositol-4,5-bisphosphate 3-kinase catalytic subunit alpha): score 0.40; CGI; 0 papers
- SYK (spleen associated tyrosine kinase): score 0.40; CGI; 0 papers
- QPCT (glutaminyl-peptide cyclotransferase): score 0.40; CTD; 1 papers
- C11orf21 (chromosome 11 open reading frame 21): score 0.40; CTD; 1 papers
- RPS15 (ribosomal protein S15): score 0.36; ORPHANET; 2 papers
- PMAIP1 (phorbol-12-myristate-13-acetate-induced protein 1): score 0.34; CTD; 1 papers
- MTHFR (methylenetetrahydrofolate reductase): score 0.33; CTD; 1 papers
- TFRC (transferrin receptor): score 0.33; CTD; 1 papers
- TNFRSF11A (TNF receptor superfamily member 11a): score 0.33; CTD; 1 papers
- IKZF3 (IKAROS family zinc finger 3): score 0.33; ORPHANET; 1 papers
- PTGS2 (prostaglandin-endoperoxide synthase 2): score 0.32; CTD; 1 papers
- TNFSF11 (TNF superfamily member 11): score 0.32; CTD; 1 papers
- ARL11 (ARF like GTPase 11): score 0.32; ORPHANET; 1 papers
- U2AF1 (U2 small nuclear RNA auxiliary factor 1): score 0.31; CGI; 0 papers
- MIR143 (microRNA 143): score 0.31; CTD; 1 papers
- IGHG1 (immunoglobulin heavy constant gamma 1 (G1m marker)): score 0.30; ORPHANET; 0 papers
- NFKBIE (NFKB inhibitor epsilon): score 0.30; CGI; 0 papers
- POLB (DNA polymerase beta): score 0.30; CTD; 1 papers
- PPP2R5C (protein phosphatase 2 regulatory subunit B'gamma): score 0.30; CTD; 1 papers
- RBL2 (RB transcriptional corepressor like 2): score 0.30; CTD; 1 papers
- SRSF2 (serine and arginine rich splicing factor 2): score 0.30; CGI; 0 papers
- VDR (vitamin D receptor): score 0.30; CTD; 1 papers
- ZRSR2 (zinc finger CCCH-type, RNA binding motif and serine/arginine rich 2): score 0.30; CGI; 0 papers
- KLRC4 (killer cell lectin like receptor C4): score 0.30; CTD; 1 papers
- TOPBP1 (DNA topoisomerase II binding protein 1): score 0.30; CTD; 1 papers
- LILRA4 (leukocyte immunoglobulin like receptor A4): score 0.30; CTD; 1 papers
- IL19 (interleukin 19): score 0.30; CTD; 1 papers
- CPEB1 (cytoplasmic polyadenylation element binding protein 1): score 0.30; CTD; 1 papers
- MIR145 (microRNA 145): score 0.30; CTD; 1 papers
- CDKN2B-AS1 (CDKN2B and CDKN2A antisense cis and trans regulatory RNA 1): score 0.30; CTD; 1 papers

Disease: Chronic Lymphocytic Leukemia
UMLS: C0023434
